cell cycle G2/M phase transition
Macaca mulatta, Gene Ontology annotations

The cell cycle process by which a cell in G2 phase commits to M phase.

Identifier: GO:0044839
Parent terms: is a cell cycle phase transition
Child terms with annotated genes: G2/M transition of mitotic cell cycle (30); G2/MI transition of meiotic cell cycle (1)
Aspect: biological process
Evidence codes: IEA electronic annotation

Genes annotated directly (3):
- AKAP8L (A-kinase anchoring protein 8 like): involved in, IEA
- AURKB (aurora kinase B): involved in, IEA
- AKAP8 (A-kinase anchoring protein 8): involved in, IEA

Further genes annotated to more specific terms (31):
ARPP19, BRSK1, BRSK2, CCNA2, CCNY, CDC25A, CDC25B, CDC25C, CDK1, CDK10, CDK14, CDK3, CDK4, CDK6, CHEK2, FBXL15, FBXL7, FOXM1, KDM8, LATS1, MASTL, NDC80, NEK2, NES, PLCB1,
PLK1, TAF2, TPD52L1, UBE2A, USH1C, USP22
